# limb morphogenesis

Organism: Bos taurus
Source: Gene Ontology annotations
Aspect: biological process
Evidence codes: IDA direct assay; IEA electronic annotation; ISS sequence or structural similarity

The process in which the anatomical structures of a limb are generated and organized. A limb is a paired appendage of a tetrapod used for locomotion or grasping.

Genes annotated directly (2):
- CIBAR1 (CBY1 interacting BAR domain containing 1): involved in, ISS
- PTCH1 (patched 1): involved in, IDA PMID:24990743; IEA

Genes annotated directly: involved in, IEA (6):
GLI3 MEGF8 NFIA PRICKLE1 SALL3 VPS54

Further genes annotated to more specific terms (20):
AFF3, COL2A1, HDAC1, HOXA11, INTU, MAP3K20, NIPBL, OSR1, PLXNA2, SALL1, SEMA3C, SHH, SP9, SULF1, TBX2, TFAP2A, TMEM107, TWIST1, WDPCP, WNT5A

Identifier: GO:0035108
Parent terms: is a appendage morphogenesis; part of limb development
Child terms with annotated genes: embryonic limb morphogenesis (18); post-embryonic limb morphogenesis (1); forelimb morphogenesis (4); hindlimb morphogenesis (3); limb joint morphogenesis (2); limb bud formation (3)
